Relations of Homo sapiens GLP2R in MSigDB transcription factor motif sets, through Pathway Commons

GLP2R has its expression controlled by CEBPB; ETS1; FOXA1; TCF3; TEAD1.